# p42

Organism: Homo sapiens
Source: Harmonizome dataset GeneRIF Biological Term Annotations
Set type: biological term
Association: gene-biological term associations from literature-supported statements describing functions of genes
Measurement: association by literature curation

Genes (12):
ETS1, MAPK1, PA2G4, CDK20, PSMC6, HBB, HTR4, NPM1, HTR7, ARID5B, MAPK3, STUB1
